taa
Homo sapiens, Harmonizome dataset GeneRIF Biological Term Annotations

Set type: biological term
Association: gene-biological term associations from literature-supported statements describing functions of genes
Measurement: association by literature curation

Genes (14):
AGT, EYS, GPX1, GRIK2, HMMR, HOXA13, HSPA8, MMP1, NME2, NUCB1, PROC, SPINK5, THBS2, TNF
